Organism: Homo sapiens
Source: Rat Genome Database disease ontology annotations
Evidence codes: EXP inferred from experiment; IAGP association of genotype and phenotype; ISS sequence or structural similarity

Genes annotated directly (1):
- MYO5A (myosin VA): EXP from CTD; IAGP from ClinVar; IAGP from OMIM; 4 more

Disease: Griscelli syndrome type 1
A Griscelli syndrome characterized by silvery gray sheen of the hair, hypopigmentation of the skin and neurological impairment without immunodeficiency that has material basis in mutations in the MYO5A gene on chromosome 15q21.2.
Identifier: DOID:0060832
Synonyms: Griscelli-Prunieras syndrome type 1; Griscelli-Pruniéras syndrome type 1; Griscelli syndrome, cutaneous and neurological type; Griscelli syndrome, cutaneous and neurologic type; Griscelli syndrome with neurological impairment; Griscelli syndrome with neurologic impairment
Parent terms: is a Griscelli syndrome
